GO term: daunorubicin transport
Species: Rattus norvegicus
Database: Gene Ontology annotations
Description: The directed movement of daunorubicin, an anthracycline antibiotic produced by Streptomyces coeruleorubidus or S. peucetius and used as an antineoplastic into, out of or within a cell, or between cells, by means of some agent such as a transporter or pore.
Identifier: GO:0043215
Parent terms: is a nitrogen compound transport; is a glycoside transport
Aspect: biological process
Evidence codes: IMP mutant phenotype

Genes annotated directly (1):
- Abcb1a (ATP binding cassette subfamily B member 1A): involved in, IMP PMID:22035293
